# hyalurononglucosaminidase activity

Organism: Homo sapiens
Source: Harmonizome dataset GO Molecular Function Annotations 2015
Set type: molecular function

Catalysis of the random hydrolysis of (1->4) linkages between N-acetyl-beta-D-glucosamine and D-glucuronate residues in hyaluronate. (Gene Ontology, GO_0004415)

Genes (8):
HYAL4, SPAM1, HYAL3, CEMIP, HYAL2, HYAL1, CD44, OGA

Link: http://amigo.geneontology.org/amigo/term/GO:0004415
